chemical homeostasis
Rattus norvegicus, Gene Ontology annotations

Any biological process involved in the maintenance of an internal steady state of a chemical.

Identifier: GO:0048878
Parent terms: is a homeostatic process
Child terms with annotated genes: carbohydrate homeostasis (314); monoatomic ion homeostasis (565); intracellular chemical homeostasis (693); lipid homeostasis (203); inorganic ion homeostasis (491); multicellular organismal-level chemical homeostasis (89)
Aspect: biological process
Further genes annotated only to more specific terms: 1080
Evidence codes: IEA electronic annotation; ISO sequence orthology

Genes annotated directly (4):
- Idua (alpha-L-iduronidase): acts upstream of or within, ISO
- Umod (uromodulin): acts upstream of or within, ISO
- C1qtnf3 (C1q and TNF related 3): involved in, IEA
- Pou3f3 (POU class 3 homeobox 3): acts upstream of or within, ISO
